mmp21
Homo sapiens, Harmonizome dataset GeneRIF Biological Term Annotations

matrix metallopeptidase 21. This gene encodes a member of the matrix metalloproteinase family. Proteins in this family are involved in the breakdown of extracellular matrix for both normal physiological processes, such as embryonic development, reproduction, and tissue remodeling, and disease processes, such as asthma and tumor metastasis. The encoded protein may play an important role in embryogenesis, particularly in neuronal cells, as well as in lymphocyte development and survival. [provided by RefSeq, May 2013] (NCBI Entrez Gene Database, 118856)

Set type: biological term
Association: gene-biological term associations from literature-supported statements describing functions of genes
Measurement: association by literature curation

Genes (3):
MMP21, MMP26, MMP28
